Organism: Homo sapiens
Source: GenCC gene-disease validity submissions

Genes (1):
- CLN5 (CLN5 lysosomal BMP synthase): supportive (autosomal recessive, Orphanet) PMID:2412666 PMID:34684815

Disease: adult neuronal ceroid lipofuscinosis 5
Identifier: MONDO:0979350
